Organism: Escherichia coli K-12 MG1655
Source: iModulonDB, dataset precise278
Method: independent component analysis of an RNA expression compendium
Expression variance explained: 0.00%

Member genes:
- gadW (b3515): DNA-binding transcriptional dual regulator GadW [Transcription]
- gadX (b3516): DNA-binding transcriptional dual regulator GadX [Transcription]

iModulon: gadWX-KO iModulon
Function: Accounts for gadW and gadX knock-outs
Category: Genomic Alterations
